# rRNA metabolic process

Organism: Homo sapiens
Source: Harmonizome dataset GO Biological Process Annotations 2025
Set type: biological process
Association: gene-biological process associations from curated gene annotations
Measurement: association by literature curation

The chemical reactions and pathways involving rRNA, ribosomal RNA, a structural constituent of ribosomes. (Gene Ontology, GO_0016072)

Genes (99):
ANG BRF1 BYSL CAVIN1 DCAF13 DDX10 DDX27 DDX47 DDX49 DDX54 DEDD2 DIS3 DIS3L DKC1 EBNA1BP2 EMG1 ERN2 ESF1 EXOSC10 EXOSC2 EXOSC3 EXOSC4 EXOSC5 EXOSC6 EXOSC7
EXOSC8 EXOSC9 FBL GTF3A GTF3C1 HEATR1 IMP4 LAS1L LYAR MAPT MARS1 METTL5 MRM1 MRM2 MRM3 MRTO4 MTREX MYC MYG1 NIFK NLRP2B NOB1 NOC4L NOL6 NOL8
NOLC1 NOP14 NOP2 NOP53 NOP56 NOP58 NVL PELP1 PES1 PIH1D1 PIH1D2 PIN4 POLR1G RPL11 RPL14 RPL26 RPL27 RPL35A RPL5 RPL7 RPS15 RPS16 RPS17 RPS19 RPS24
RPS25 RPS27 RPS28 RPS6 RPS7 RRP36 RRP7A RRP9 SBDS SIRT7 SLFN12 SLFN13 SLFN14 SPNS1 SPPL2A TRIR UTP15 UTP20 WDR18 WDR36 WDR55 WDR74 XRN1 XRN2

Link: http://amigo.geneontology.org/amigo/term/GO:0016072
